Organism: Homo sapiens
Source: Harmonizome dataset GO Biological Process Annotations 2015
Set type: biological process

Genes (689):
CD3G, IRAK2, IL27, TSC2, PCBP2, IL1RAP, LCK, BCL2, TRIM31, JAK2, APOBEC3B, DEFB121, CLEC5A, DUSP3, TRIM14, POLR1D, PIK3CG, C1QB, FGF9, ATG12, IFNA5, ACTB, FGB, CYLD, TRAT1,
RPS6KA2, MRE11, CYFIP2, NCF1, TUBB, MAPK14, CSK, AGO3, IL36A, TRIB3, POLR2L, MICA, POLR3D, IRF7, DEFB135, S100B, C3, HSP90AB1, PRDX1, RAET1E, ARPC1A, PLCG1, C1QBP, ACTG1, H2BC21,
CASP8, MAPK7, SRC, PTPN11, TRIM56, FGFR1, CD1D, MAPK10, VAV2, DMBT1, RNF135, TLR6, LGMN, MR1, CASP9, RIGI, STYK1, PGLYRP1, ATF1, NLRP3, IKBKG, BCL2L1, DUSP6, ITGAM, MAP3K5,
UBE2D1, CHID1, PIK3C3, BIRC2, WIPF1, SRMS, FGF8, MAP2K1, POLR2K, ATG9A, UBE2D2, HMGB1, RICTOR, ADCY8, MAPKAP1, TREML1, NCKIPSD, CDKN1A, IFNA17, FADD, DDX3X, JAK3, TRAF2, APCS, FCER1G,
CARD11, S100A9, FGF3, C5, PLA2G1B, TRIM28, IFIT5, HERC5, CLU, ITPR1, TRIM10, SARM1, STAT6, C1S, PRKAR1A, TRIM35, AGER, FGF2, UBA52, DHX36, WASF2, BAIAP2, TRIM32, PIK3CD, DAB2IP,
PRKD1, EP300, NFATC1, IL36B, KLRG1, TBK1, BPIFB3, APP, KLB, CTSL, SLAMF7, KIT, CDK1, IKBKE, PELI1, SIRT2, TREX1, IFNA4, PDE1C, YES1, PRKCD, CAMK4, PRKACG, DEFA3, COLEC12,
NOD1, CSF1, FCGR3A, C6, KIR3DL1, OTULIN, MAPKAPK2, LGALS3, NR4A1, LYN, MAP3K1, SDHAF4, POLR3K, CDKN1B, TANK, PRKCQ, CYBA, RELA, TLR8, HCK, RAET1G, IFNA8, ARPC2, H2BC11, MYH2,
MAP2K3, KRT16, PRKCG, SOS1, PDGFA, NLRC5, ATG5, FER, PIK3CA, PIK3CB, SIGLEC15, DOCK1, ITPR3, KIR2DS4, DUSP4, ITGB2, BIRC3, ULBP2, LCP2, GRB2, IFNW1, C8A, AKT1, CHUK, CCR6,
FOXO1, NRAS, FCER1A, PDE1A, ADAM15, ADCY2, PML, REL, LY86, CD28, PRKACB, HBEGF, IFI16, TRIM11, FGFR3, WAS, LIMK1, CLEC4D, LRRFIP1, IFNA6, CD55, DHX58, CD19, CEBPG, RNASE7,
TRIM21, TLR2, TLR10, MYD88, DEFB116, RNF125, TIRAP, APOL1, RASGRP1, PAK1, DEFB1, NOS2, PGLYRP4, ERBB3, CREB1, FGF22, GZMB, EGFR, TRAF6, GPER1, IFNK, CACTIN, MAPK1, NOD2, ABI1,
MID2, IRAK4, TXNIP, PPARG, STING1, FGF1, CLEC4C, MAPK8, DEFB118, CASP1, LY96, LGR4, IL34, UBE2L6, TICAM1, FOXO3, MS4A2, NFKBIA, TAB3, SFTPD, VAV1, CFD, PPP3CA, CAPZA2, SERPING1,
MSRB1, TRAF3, ULBP1, TNK2, OTUD5, FGFR4, DEFB124, CD300LB, PLA2G6, RNF19B, MASP2, PIK3R4, UNC93B1, MAP2K6, NFKB1, GAB1, F12, PELI2, NFKB2, CRCP, RPL39, MEF2C, DEFA5, TRIM26, PPP3CB,
RNASE3, FGF4, TAB1, NLRP10, ARHGEF2, FCGR1A, CD180, PYDC1, XRCC6, IFNA10, CFH, KIR2DS1, PRKAR1B, CTNNB1, FCN1, MICB, FGF23, BCL10, ZAP70, PRKCSH, FBXO9, CTSS, MST1R, CD46, IRAK1,
RPS6KA5, MAP3K7, IFNA7, IL23A, BTK, CRK, MOV10, FGF18, MAPK11, FGF6, ADARB1, ECSIT, MAP2K2, SIRPB1, LAT2, CD300E, KLRC2, PIN1, DTX4, CFB, DDOST, DEFB126, CD247, NFATC3, CLEC10A,
HSP90B1, PRSS3, UBE2N, UBE2D3, FGF5, PTK2B, NCF2, TREM1, CHGA, ARPC3, KRT1, SUGT1, SUSD4, WIPF3, NRG4, UBA7, DDX41, RPS6KA1, ZBTB1, APOBEC3G, SHC1, DEFA4, CR1, ITPR2, LCN2,
CRISP3, CFI, SAA1, FGFR2, IL36G, CR2, GSK3B, LAT, NCK1, FGF17, CD4, POLR3F, PRKCE, PANX1, C9, IFNA16, CGAS, BPIFB1, ANKRD17, UBB, MASP1, IL36RN, ARPC5, CLEC2A, BMX,
DEFB108B, C8B, CASP10, DEFB115, TGFB1, FRS2, ACTR2, PTK6, F2RL1, FGF20, GATA3, JAK1, ADCY4, NLRC4, TLR1, MEFV, TRIM15, RAET1L, DEFB123, HRAS, PADI4, S100A8, VSIG4, NLRP4, FCN2,
MX1, TXN, CCR2, SRPK2, NFATC2, ADCY9, POLR2F, CD36, IL36R, PTX3, MAVS, FES, C1R, TRIL, TNK1, EREG, POLR1C, CTSK, TEC, CREBBP, GSK3A, DUSP7, MLST8, VTN, ELMO2,
KLRD1, CAPZA1, PTK2, FGF7, TRIM8, POLR3A, POLR3C, AIM2, BRK1, DEFB127, MAPK3, PLPP4, C8G, MARCO, TRIM62, PRKDC, POLR3B, PSTPIP1, GRK2, PRKAR2B, C1QC, PHLPP2, TYROBP, WASL, RIPK1,
NFKBIB, NRG1, H2BC12, NAIP, C4BPA, TLR9, ULBP3, C1RL, CD59, TIPE2, IRGM, ELK1, AKIRIN2, CORO1A, SYK, YWHAB, IFIH1, BAD, ABL2, TUBB4B, CNPY3, ADAR, ATF2, FGF10, NRG2,
SRPK1, ABL1, RELB, RIPK2, CLEC4A, IFNA2, C4BPB, PRKACA, IL4, PDGFB, TYK2, IKBKB, MAP4K2, CD80, NLRX1, P2RX7, CARD9, PGLYRP2, TRIM27, PRKCA, ZBP1, PIK3R1, MATK, TNFAIP3, VAV3,
ART1, FCN3, HLA-E, CFL1, ISG15, FOXO4, NCR2, GRAP2, JCHAIN, S100A12, PRSS2, XRCC5, PPP1R14B, ERBB4, FGA, ADCY1, CD209, IFNA21, AGO4, PDGFRA, AGO2, ADCY3, FRK, PDPK1, PPP2R5D,
POLR3GL, DEFB125, FCGR2A, CLEC7A, NRROS, BST2, IRF3, MALT1, MBL2, TBKBP1, ITK, CLEC4M, CYBB, DEFB128, ACTR3, MDM2, ITCH, CSF1R, POLR3G, TNRC6C, EGF, VNN1, MIF, CD14, CDC42,
ELMO1, MTOR, RAC1, PDE1B, TLR4, APOBEC3F, KITLG, LOC102724334, ERBB2, IRS2, KL, POLR2E, PRKAR2A, DHX9, DEFB129, PHLPP1, SPON2, IFNB1, TKFC, PAK2, C2, WIPF2, LTF, DEFA6, PTPN6,
PGLYRP3, CFP, MAPK9, CAMP, HSP90AA1, TOLLIP, S100A7, MYO10, PLD2, TNRC6A, TRIM5, TLR3, PLCG2, TRIM25, DDX60, DEFB131A, DEFB132, RPS6KA3, KRAS, MAP2K7, PPP3R1, BLK, MYO1C, TNRC6B, CTSB,
PYCARD, IFNE, TREM2, C1QA, DEFB134, PTEN, TRIM4, IFNA14, FGF16, FYN, RIPK3, UBC, NLRP1, POLR2H, RPS6KB2, IRS1, MAPKAPK3, FOS, MAP2K4, EIF2AK2, PIK3R2, ADCY6, PDGFRB, CD86, JUN,
GZMM, RAF1, B2M, DEFB119, ADCY7, PROS1, TLR7, CFHR5, TAB2, AGO1, FGR, KIR3DS1, BPIFA1, THEM4, LYST, AXL, SSC5D, MEF2A, ZC3HAV1, BTC, LILRA5, LBP, TAX1BP1, GAB2, CLEC6A,
SIKE1, IPO7, SIGLEC14, ADCY5, APOBEC3H, POLR3H, AKT1S1, APOBEC3C, RPS27A, C7, NCKAP1, TLR5, TRIM13, FGF19

Gene set: innate immune response
Innate immune responses are defense responses mediated by germline encoded components that directly recognize components of potential pathogens. (Gene Ontology, GO_0045087)
Link: http://amigo.geneontology.org/amigo/term/GO:0045087
